# mitotic sister chromatid cohesion, centromeric

Organism: Rattus norvegicus
Source: Gene Ontology annotations
Aspect: biological process
Evidence codes: IBA biological aspect of ancestor; ISO sequence orthology

The cell cycle process in which centromeres of sister chromatids are joined during mitosis.

Genes annotated directly (6):
- Bod1 (biorientation of chromosomes in cell division 1): involved in, ISO
- Cdk11b (cyclin-dependent kinase 11B): acts upstream of or within, ISO | involved in, ISO
- Cdk11bl1 (cyclin-dependent kinase 11B like 1): acts upstream of or within, ISO | involved in, ISO
- Naa50 (N(alpha)-acetyltransferase 50, NatE catalytic subunit): involved in, ISO
- Sgo1 (shugoshin 1): involved in, IBA; ISO
- Sgo2 (shugoshin 2): involved in, IBA

Identifier: GO:0071962
Synonyms: centromeric mitotic sister chromatin cohesion; mitotic sister chromatid cohesion at centromere; sister chromatid cohesion at centromere at mitosis
Parent terms: is a mitotic sister chromatid cohesion; is a centromeric sister chromatid cohesion
